Organism: Candidozyma auris
Source: Gene Ontology annotations
Aspect: cellular component
Evidence codes: IEA electronic annotation

Genes annotated directly: part of, IEA (4):
CJI97_000297, CJI97_002441, CJI97_002518, CJI97_004583

GO term: exocyst
A vesicle tethering complex peripherally associated with the plasma membrane that determines where vesicles dock and fuse. At least eight complex components are conserved between yeast and mammals.
Identifier: GO:0000145
Synonyms: exocyst complex; Sec6/8 complex
Parent terms: is a vesicle tethering complex; part of cell cortex
